# RO3300230-000

Organism: Homo sapiens
Source: Probes & Drugs

Targets (22):
- ADCK1 (aarF domain containing kinase 1): inhibitor; biochemical pActivity 5.73
- AKT1 (AKT serine/threonine kinase 1): inhibitor; biochemical pActivity 5.78
- AKT2 (AKT serine/threonine kinase 2): inhibitor; biochemical pActivity 5.92
- BTK (Bruton tyrosine kinase): inhibitor; biochemical pActivity 6.0
- CDC42BPG (CDC42 binding protein kinase gamma): inhibitor; biochemical pActivity 5.91
- CSNK1A1 (casein kinase 1 alpha 1): inhibitor; biochemical pActivity 5.76
- CSNK1E (casein kinase 1 epsilon): inhibitor; biochemical pActivity 5.65
- CSNK1G3 (casein kinase 1 gamma 3): inhibitor; biochemical pActivity 5.77
- GSK3B (glycogen synthase kinase 3 beta): biochemical pActivity 8.19
- IARS1 (isoleucyl-tRNA synthetase 1): inhibitor; biochemical pActivity 5.7
- MAPK14 (mitogen-activated protein kinase 14): inhibitor; biochemical pActivity 5.97
- OPA1 (OPA1 mitochondrial dynamin like GTPase): inhibitor; biochemical pActivity 5.89
- PIK3CD (phosphatidylinositol-4,5-bisphosphate 3-kinase catalytic subunit delta): inhibitor; biochemical pActivity 6.72
- PIM1 (Pim-1 proto-oncogene, serine/threonine kinase): inhibitor; biochemical pActivity 5.95
- PIM2 (Pim-2 proto-oncogene, serine/threonine kinase): inhibitor; biochemical pActivity 6.87
- PRKCA (protein kinase C alpha): biochemical pActivity 5.85
- RAB14 (RAB14, member RAS oncogene family): inhibitor; biochemical pActivity 5.83
- RPS6KA3 (ribosomal protein S6 kinase A3): inhibitor; biochemical pActivity 5.76
- RPS6KA6 (ribosomal protein S6 kinase A6): inhibitor; biochemical pActivity 6.14
- SRC (SRC proto-oncogene, non-receptor tyrosine kinase): inhibitor; biochemical pActivity 5.9
- STK3 (serine/threonine kinase 3): inhibitor; biochemical pActivity 5.73
- TAOK1 (TAO kinase 1): inhibitor; biochemical pActivity 6.03
